Gene list: URI complex (Unconventional prefoldin RPB5 Interactor) (human)
Species: Homo sapiens
Database: Enrichr library CORUM
Set type: subunits of a protein complex or assembly
Resource: http://mips.helmholtz-muenchen.de/genre/proj/corum/

Genes (9):
CUL1, PFDN2, POLR2E, RUVBL1, RUVBL2, SKP1, SKP2, STAP1, URI1
